# Natural killer cell, Peripheral blood

Organism: Homo sapiens
Source: CellMarker 2.0
Tissue: Peripheral blood
Condition: normal

Marker genes (52):
- ZBTB16 (zinc finger and BTB domain containing 16): experiment (PMID 34895340)
- ZFP36 (ZFP36 zinc finger CCCH-type): experiment (PMID 34895340)
- TYROBP (transmembrane immune signaling adaptor TYROBP): experiment (PMID 34697287)
- KLRC2 (killer cell lectin like receptor C2): reported as NKG2C; experiment (PMID 35173710)
- CD3G (CD3 gamma subunit of T-cell receptor complex): experiment (PMID 34895340)
- KLRB1 (killer cell lectin like receptor B1): reported as CD161; experiment (PMID 33688079); single-cell sequencing (PMID 29230012)
- ITGA1 (integrin subunit alpha 1): reported as CD49a; experiment (PMID 28952190)
- SPON2 (spondin 2): experiment (PMID 34895340)
- CD3: experiment (PMID 25786072, 34895340)
- CD69 (CD69 molecule): experiment (PMID 32477329, 33329554, 35173710)
- CXXC5 (CXXC finger protein 5): experiment (PMID 34895340)
- CXCR6 (C-X-C motif chemokine receptor 6): experiment (PMID 28952190)
- CD52 (CD52 molecule): experiment (PMID 34895340)
- KIR2DL1 (killer cell immunoglobulin like receptor, two Ig domains and long cytoplasmic tail 1): experiment (PMID 35173710)
- GNLY (granulysin): experiment (PMID 31477722, 33296687, 33363531, 34324441, 34385315, 34592166, 34620862, 34697287, 34702946, 34758319, 34950144, 35069521); single-cell sequencing (PMID 29361178)
- GZMB (granzyme B): experiment (PMID 33363531, 34324441, 34385315, 34895340, 35172892); single-cell sequencing (PMID 29361178)
- FCGR3B (Fc gamma receptor IIIb): single-cell sequencing (PMID 29230012)
- CCL3 (C-C motif chemokine ligand 3): single-cell sequencing (PMID 29361178)
- CD38 (CD38 molecule): experiment (PMID 35172892)
- NKG7 (natural killer cell granule protein 7): experiment (PMID 28263960, 31477722, 33203837, 33363531, 33603736, 34324441, 34385315, 34592166, 34697287, 34950144, 35069521, 35111153); single-cell sequencing (PMID 29361178)
- CD3D (CD3 delta subunit of T-cell receptor complex): experiment (PMID 28263960, 34895340)
- IL2RB (interleukin 2 receptor subunit beta): experiment (PMID 34895340)
- KLRD1 (killer cell lectin like receptor D1): reported as CD94; experiment (PMID 31477722, 34950144, 35111153, 35173710, 35422041); single-cell sequencing (PMID 29230012)
- ITGA5 (integrin subunit alpha 5): reported as CD49e; experiment (PMID 35173710)
- SELL (selectin L): reported as CD62L; experiment (PMID 34895340, 35172892, 35173710)
- FOS (Fos proto-oncogene, AP-1 transcription factor subunit): experiment (PMID 34895340)
- IL18RAP (interleukin 18 receptor accessory protein): experiment (PMID 34895340)
- KLRC1 (killer cell lectin like receptor C1): reported as NKG2A; experiment (PMID 23625228, 34950144, 35111153); single-cell sequencing (PMID 29230012)
- NCR1 (natural cytotoxicity triggering receptor 1): experiment (PMID 33329554, 35173710)
- NCAM1 (neural cell adhesion molecule 1): reported as CD56, NCAM; experiment (PMID 11193739, 25786072, 27867036, 31354747, 31552044, 33296687, 33688079, 33692781, 33717140, 33815388, 33828550, 33995373); review (PMID 33272899, 33679757); single-cell sequencing (PMID 29230012)
- PRSS23 (serine protease 23): experiment (PMID 34895340)
- NCR3 (natural cytotoxicity triggering receptor 3): reported as CD337; review (PMID 33272899)
- KLRF1 (killer cell lectin like receptor F1): reported as NKp80; experiment (PMID 31477722, 32251406, 32788748, 33677468, 33936072, 34592166, 35069521, 35095917, 35250975, 35250976); single-cell sequencing (PMID 29230012)
- CD160 (CD160 molecule): experiment (PMID 34895340); single-cell sequencing (PMID 29361178)
- TRAC (T cell receptor alpha constant): experiment (PMID 34895340)
- CCL5 (C-C motif chemokine ligand 5): experiment (PMID 34324441)
- CCL4 (C-C motif chemokine ligand 4): experiment (PMID 34975900)
- FCGR3A (Fc gamma receptor IIIa): reported as CD16; experiment (PMID 23625228, 25786072, 32251406, 33688079, 33692781, 33815388, 34083792, 34621271, 34757794, 35069521, 35111153, 35172892); single-cell sequencing (PMID 29230012)
- CHST2 (carbohydrate sulfotransferase 2): experiment (PMID 34895340)
- CD3E (CD3 epsilon subunit of T-cell receptor complex): experiment (PMID 34895340, 34950144)
- CD247 (CD247 molecule): experiment (PMID 33603736); single-cell sequencing (PMID 29361178)
- IL2RA (interleukin 2 receptor subunit alpha): reported as CD25; experiment (PMID 33329554)
- KIR2DS1 (killer cell immunoglobulin like receptor, two Ig domains and short cytoplasmic tail 1): experiment (PMID 35173710)
- B3GAT1 (beta-1,3-glucuronyltransferase 1): reported as CD57; experiment (PMID 35173710)
- CD7 (CD7 molecule): experiment (PMID 34324441)
- FCER1G (Fc epsilon receptor Ig): experiment (PMID 34895340)
- KLRK1 (killer cell lectin like receptor K1): reported as NKG2D; experiment (PMID 23625228, 32477329, 35173710); single-cell sequencing (PMID 29230012)
- TRGC2 (T cell receptor gamma constant 2): experiment (PMID 34895340)
- CX3CR1 (C-X3-C motif chemokine receptor 1): experiment (PMID 34895340, 35173710)
- TRGC1 (T cell receptor gamma constant 1): experiment (PMID 34895340, 35172892)
- TRDC (T cell receptor delta constant): experiment (PMID 34895340)
- PTPRC (protein tyrosine phosphatase receptor type C): reported as CD45; experiment (PMID 25786072, 33692781)

Cell Ontology: CL:0000623
Papers: Immunocytochemical analysis of cellular infiltrates in human appendicitis. Surgery today 2001 (PMID 11193739) | Phenotypic characteristics of natural killer cells in acute hepatitis. Journal of microbiology (Seoul, Korea) 2013 (PMID 23625228) | Analysis of sphingosine kinase activity in single natural killer cells from peripheral blood. Integrative biology : quantitative biosciences from nano to macro 2015 (PMID 25786072) | DNA Methylation Dynamics of Human Hematopoietic Stem Cell Differentiation. Cell stem cell 2016 (PMID 27867036) | Visualization and analysis of single-cell RNA-seq data by kernel-based similarity learning. Nature methods 2017 (PMID 28263960) | IL-12 and IL-15 induce the expression of CXCR6 and CD49a on peripheral natural killer cells. Immunity, inflammation and disease 2017 (PMID 28952190) | Estimation of immune cell content in tumour tissue using single-cell RNA-seq data. Nature communications 2017 (PMID 29230012) | dropClust: efficient clustering of ultra-large scRNA-seq data. Nucleic acids research 2018 (PMID 29361178)
